histone deacetylase regulator activity
Homo sapiens, Gene Ontology annotations

Binds to and modulates the activity of histone deacetylase.

Identifier: GO:0035033
Parent terms: is a enzyme regulator activity
Child terms with annotated genes: histone deacetylase inhibitor activity (2)
Aspect: molecular function
Evidence codes: IBA biological aspect of ancestor; IEA electronic annotation; IMP mutant phenotype; TAS traceable author statement

Genes annotated directly (4):
- HOPX (HOP homeobox): enables, IBA
- ING2 (inhibitor of growth family member 2): enables, TAS PMID:21124965
- MAPK8 (mitogen-activated protein kinase 8): enables, IMP (has input SIRT1) PMID:20027304
- TP53 (tumor protein p53): enables, IEA

Further genes annotated to more specific terms (2):
SKI UCN
